28 Negative hits from CRISPR screen from Hoffmann et al. (PMID 32935098) in Huh-7.5 cells at 37 deg C
Homo sapiens, Enrichr library COVID-19 Related Gene Sets 2021

Study: PMID:32935098
Set type: gene sets from coronavirus studies: infection signatures, host interactors and screen hits
Resource: https://maayanlab.cloud/covid19/

Genes (28):
TOMM70, PLEKHF2, TPT1, DPH5, NDUFAF2, UBAP2L, RAB7A, MRPS25, NUTF2, ACAD9, PITRM1, SLC30A9, RBX1, CHMP2A, DDX10, WASHC4, NDUFB9, MIB1, AP3B1, ELOC, FBL, MRPS27, CWC27, MRPS5, MRPS2,
HECTD1, ECSIT, VPS39
